Congenital dyserythropoietic anemia, type II
Homo sapiens, Enrichr library DisGeNET

Set type: genes associated with a disease
Resource: https://www.disgenet.org

Genes (15):
AICDA, CDA, CDAN1, CDIN1, COX8A, IK, KIF23, KLF1, LMAN1, MAN2A1, MCFD2, MGAT2, SEC23B, SLC4A1, TFRC
